Organism: Homo sapiens
Source: Enrichr library Rummagene signatures
Set type: gene sets mined from supplementary tables of open-access papers
Resource: https://rummagene.com/

Labelled up (34):
CASTOR2 CASTOR3P CILK1 GALNT3 GBX1 GCGR GGT5 GJB2 GMFG GPR143 GRIN3A GYPC HERC3 HGF HK2 HMG20B HOMEZ HPGD HRC HS3ST1 HSH2D ICA1L IGFBP7 INSIG1 ITGA10
ITGA5 KCNAB1 KCNJ13 KIAA1549L KIF5C KY LCP1 MINAR1 RUBCNL

Gene set: PMC7229173-41467 2020 16199 MOESM4 ESM.xlsx-UP-Unnamed 2
Study: PMC7229173
